Organism: Homo sapiens
Source: Enrichr library Rummagene signatures
Set type: gene sets mined from supplementary tables of open-access papers
Resource: https://rummagene.com/

Labelled up (878):
CXCL1 EIF4G3 LONRF1 PPP2R2C PPL TOMT PKNOX1 SULT1C3 TMPRSS13 IFI27 RP1L1 EMP1 ABCB7 SPI1 SCAMP2 PALS2 PNPLA7 RAD54L2 RPP40 EPSTI1 ALPP UGT2B17 RFXANK RABGAP1L GJD2
CYP3A5 RLF SRSF10 HOXA3 ALAS1 PTTG1IP CHP2 NUP155 KCNF1 TNXA MTMR12 MSMP NEFM CYP3A43 BAALC FOXO3 CYP8B1 FSCN1 GJA10 TP53INP1 DHRS13 ENPEP RAB11B SQOR APOL1
ATF3 SULT1C4 ASAH2 MYH8 MOV10 BRD4 CAD IL10RB RSF1 LPAR6 DCT CYP2C18 TNNI2 MYOZ1 ASB2 AMPD3 MYCL REG1A BBOX1 ARL16 PLEKHF1 CLDN3 MUC13 APOA4 MAFF
SLC13A1 MFAP5 HSPA1L SEC16B GLOD5 CENATAC FBXO44 ADH1C BAX AMY1B DBP ZNF106 NAGA GNPDA2 TPP2 ARHGEF25 HOXD10 ADGRG4 MFAP4 AHSG CSGALNACT1 LY75 ERAP1 GLS HGS
TAT FETUB PAPSS2 SDSL MEP1A ACP5 UPF3B GSTA3 PLAC8 ELAVL3 STK17B SYTL2 JPT1 G6PD MVP ITGB1BP2 GRAPL S100Z FOXA1 EPDR1 CHRNG PTPN5 KLF2 PSIP1 RAB6B
DAO TXNRD3 PPBP SGK1 KIAA0319 ACP6 BUB1B-PAK6 REEP3 DHFR2 ATAD3A RGS21 PTH2 SLC22A6 PTGS1 PRKAR2A SLC25A43 PRSS27 RPGR CLDN17 SLC19A3 CAMK2N2 APOD TRPV6 CEP290 FUCA2
LGALS9 OCM2 LYSMD1 MUS81 CYB5B HPGD ME1 DIO1 CENPS PDE6G PON3 ARHGEF5 SLC15A1 ENOX1 KNOP1 PNPO CHMP5 TMEM176A OSR2 REV3L LYG2 STMN3 KRT12 SUN2 PPP1R15B
KYNU DNAJC5 PDILT PYROXD2 SPATA2L MYD88 CALCOCO1 LONP1 B4GALT1 BNIP2 COX4I1 EPN2 TSPAN1 CLEC3B PRDX1 LSS COCH HACD1 SERP2 AGER RTN2 CTBS AOC2 CHIT1 CXCL3
ENTREP2 MS4A15 PBLD ZFPL1 GTF2A1L ITGB4 OSGIN1 CFAP157 GRN GLMN CDK5RAP1 GTPBP2 NAPG RNF128 PPP1R27 GPR63 ATP6V0B KRT13 FHL1 CXCL12 GCLC POPDC1 IYD POPDC2 RGR
SLC3A1 DNAJC27 GCH1 CMBL CAPN3 AMY1C IST1 SEPTIN8 COX5B KDELR3 PLXNA1 DNPH1 CD34 GLB1 CYP24A1 PLCD1 OCM GPR157 TCEA3 CBLN3 GHR RTN4RL2 PRR33 PCNX2 TMEM54
KDM6B AKAP12 RELL1 NUDCD2 GJC1 FAIM LRPAP1 HIGD1A MSMO1 SRF SLC15A2 METTL24 RAB15 CRYBB1 RTN1 LEPROT CCDC24 HNF1B TNFAIP2 PAX8 KCNJ1 LY75-CD302 TSEN54 CCDC90B WASF2
CFAP70 AMMECR1 ZNF648 GIPC3 GAS2 ADAT1 IFI27L1 MAL2 JUNB UGT2B15 KIF20A CHRNA5 CABP5 MMP27 MYCBP TKTL2 MTR C3 SI DNM3 DEPP1 MARS1 HEATR5B SNAP91 PAK5
ANKRD11 SGK3 KRT17 TTF1 SLC25A42 KRT86 MYCLP1 ELF4 SLC22A7 PAK6 GCLM IMPDH1 NRG2 TMUB2 GPX1 BZW1 BIN2 RNF114 FLRT1 SURF4 GSS OPLAH ELAPOR1 RUSC1 CSH2
TLCD4 VAV3 CRYGA ABRA CLCN7 JAM2 CFB CYP4V2 TMCC3 EIF3J PHACTR4 LGALS9C MGST2 ETNPPL CHEK2 RBMX2 ARHGAP45 GALK2 ITGB1 CYSTM1 SIRT3 ARL6IP5 SLC66A2 HBE1 SH3GL1
RIC3 RFFL SFT2D2 STRA6 GUK1 ABHD4 IFI27L2 CLDN15 RBP2 CHST14 MDH1 MYH1 TSTD1 FKBP1C DESI1 FAM162A CNTROB RUNX1T1 BHLHE41 SULT2A1 SFXN5 SNX1 GRIA4 NPVF IFI30
MMP23B CMC4 MGST1 BRMS1 RPRM ACOT1 SELENOO NR1D1 ZNF507 SLC43A1 NSDHL DENND2D C1QTNF12 MGST3 SLC25A48 ABHD12B CTSS SLC25A36 SARS2 BCL7B IFIH1 PTGES3L SLC20A1 CELA1 KIAA1671
RERG ALPG GRP ACLY BIRC6 CD36 GRAP NME4 COA3 KRT18 PINLYP RBP1 SOCS1 ENGASE TMEM222 KRT23 DNAJA4 GALK1 MEF2A SMPD1 PERM1 B3GNT2 LOXL1 SEMA4F DUSP8
CCDC134 MAOB REG1B FYB1 PDCD6IP DGAT1 MRM1 ACE PDX1 GSTP1 PRELID3B C8orf44-SGK3 DHDH MYBPC2 RLBP1 SGK2 ARHGEF28 CLEC10A TIFA RSBN1 CETN3 DCTN1 CIAPIN1 SIAE NPC2
ODAM F5 ETFRF1 SLC7A9 MFN1 EPPK1 UACA DHRS11 SP5 KLF11 CALR3 MAL CXXC4 BMERB1 UGT2B7 GMDS ULK1 ALPI STK35 SQSTM1 DCPS MYH7B FN1 NEUROG1 LRAT
PMP22 DKK3 SLC25A27 PTGS2 GSTA2 SERF2 GSTO1 PNP MEP1B CFD CMYA5 SYNGR3 HSPB6 ACAT2 HAP1 DIO3 AQP8 TEN1 DCLRE1A PLA2G12B IARS1 ZWILCH GOPC ATAD3B KLF7
HMCES GSTO2 CEP250 CDH5 TPSB2 TEKT3 HCN2 HLF GSTA1 FAM184B ZNF670 PIR HPD RDH8 RAB43 CYP7A1 TTLL10 ART1 NPDC1 IGFN1 CACNA2D2 CALD1 PTGIS GPR176 SLC5A1
PER2 TIMP4 SLC18B1 GOLGA7B RAD54L KLHL23 TALDO1 CD164L2 CISH CXCL2 SETMAR UGT2B10 UBTD1 EHD1 IRF2 FST FBXO32 HSPB7 MYH13 URAD FTMT PIN1 RGS13 CNGB3 MS4A6E
TPMT EPX ADH1A PTGR1 ADH1B SLC11A2 MFSD6 SLC5A8 TMEM150B SLC24A4 SMARCA2 CELF3 GJB3 TMED1 NR4A1 ATOH1 XIRP2 NPPA TIMM21 SNRNP48 KRT19 MAP6D1 LGALS9B SLC7A11 GADD45G
UGT2B11 PGGHG DNAAF11 GLRX PMM2 PHLDA2 HSPA1B CENPS-CORT FBP2 ZNF638 RHCG SMARCA4 CASP1 TECR CA4 ADAP2 GLTPD2 CAMKK1 RRP8 PCYT1B CBR3 SPAG1 CNGA3 CALM3 PPP1R3G
EN2 CBR1 SPATA4 FBXO8 SEC31B THRB ELF3 AZGP1 CSH1 PHLDA3 CASQ1 CTSB AMY2A SRGN PELI1 FAM169A IGLON5 TNXB ZFAND2B CRYGC DYNC2LI1 LMNA SHISAL1 SELENOT GADD45A
PON1 NFKBIA TXN USP12 SPINK2 PREP MAP1B AKR1A1 RPGRIP1 UGT2B4 STX11 CRACD CSHL1 CHCHD3 MALT1 POC1A NOXO1 HS1BP3 HRC CYP2C9 CRIP3 TSPAN33 SNCB SLC26A5 LYPD6
METTL26 ATP1A1 MSX2 KRT7 TMEM174 MNS1 HEBP2 ANKRD27 TMPRSS9 SYCE3 BORCS8 DHRS4L1 MS4A6A GPX2 AGR3 TMEM141 GPNMB NEIL3 CES3 APOL2 FOXO1 MAP1A UCP2 ANK1 PLEKHB1
CLPB SLC23A1 CRY1 NR5A2 RDH5 GPD1 B3GNT8 OCLN ACBD3 ATP2A2 IFITM3 TMEM238 UGP2 HTATIP2 RORA XPNPEP2 USP24 TGM2 SYNPR FGL1 AIFM2 KCNN1 RBP7 ANKRD33 TFRC
RHOG PSMD11 UGT2B28 LITAF CERK CD226 GLUL SVBP VPS37B TNNC1 CABP4 CLCN2 PDK2 GOLIM4 ZNF729 IGFBP1 HOXB1 SLC34A1 TRIM63 TMPRSS3 KCNMA1 UPP2 TMX3 DRD3 DNAJC5B
ARF4 LENG9 OTP PCDHA6 SERPINE1 QDPR BCL2 BRI3 CAPN2 FUCA1 GSTA5 EPHA2 PCK1 SELENBP1 GH1 DEF6 PLEKHS1 AMY1A CRAT SLC40A1 SLC6A17 SULT6B1 RNASET2 APOBR SCOC
NAALADL1 CLDN4 CDKN1A ATAD3C FBP1 CCDC85C UBC TRPM4 QTMAN PGLYRP2 CELF5 PHKA2 CFAP210 GSR RNF135 INKA1 SLC13A3 KCNG4 TMPRSS4 CRISP3 MAFA GLB1L SAMSN1 CBFA2T3 FKBP1A
MDC1 CREB3L3 FUT9 TTN NSRP1 HSD17B12 ACACA TGM1 GH2 DHRS2 PFKM UGT2A3 TIMP2 SLC25A47 ARRDC1 SERPINB6 ANKRD22 NTAN1 PFKFB3 MXD3 ASB13 SLC16A3 PPT2 DHRS4L2 ST8SIA6
RNF225 RCVRN PPM1A GALC CYP2C19 ENPP7 RALBP1 HGD PRIMPOL CYP51A1 PRKCD NADK RAB42 ISG15 OLFM2 TRABD MEF2C DHFR HBP1 CSTB SYCN UCP3 GDF3 RNF145 ADPRH
PGD TPSAB1 SPARCL1 ACOT2 CDC42EP3 ASAH1 IFITM1 SLC34A2 NHERF4 TBC1D10B SNX10 FAM177A1 PYCARD PCDHA8 SKIL TRDN SYT5 C7 ETHE1 LRTOMT CCDC89 FTH1 DHRS4 CD5L SLC35A3
MDP1 MKNK1 HAPLN1 PRSS48 BMAL1 PBXIP1 AMACR WDR76 CBS NEB SFTPB SDF2L1 LNP1 CTSC MIEN1 PEPD XRCC1 ZBTB7B CPLX1 S100A8 THY1 PTPRE PRMT8 FGF19 AMY2B
WIPF1 PITPNA SLC22A4

Set: PMC10031532-mmc2.xlsx-up 599 Down 595-Unnamed 2
Study: PMC10031532
